# positive regulation of translation

Organism: Saccharomyces cerevisiae S288C
Source: Gene Ontology annotations
Aspect: biological process
Evidence codes: IBA biological aspect of ancestor; IDA direct assay; IEA electronic annotation; IMP mutant phenotype; IPI physical interaction

Any process that activates or increases the frequency, rate or extent of the chemical reactions and pathways resulting in the formation of proteins by the translation of mRNA or circRNA.

Genes annotated directly (14):
- DOM34 (ribosome dissociation factor DOM34): involved in, IMP PMID:24424461
- DHH1 (DExD/H-box ATP-dependent RNA helicase DHH1): involved in, IMP (part of filamentous growth) PMID:17041186; IMP (part of response to pheromone triggering conjugation with cellular fusion) PMID:18182159; IMP (part of cellular response to nitrogen starvation) PMID:30973873
- MDG1 (Mdg1p): involved in, IDA PMID:40935076
- YTA6 (putative AAA family ATPase YTA6): involved in, IMP PMID:32639961
- YPR096C (uncharacterized protein): involved in, IMP PMID:32639961
- HBS1 (ribosome dissociation factor GTPase HBS1): involved in, IMP PMID:24424461
- PBP1 (Pbp1p): involved in, IMP (has input HO) PMID:15082763; IPI with MKT1 PMID:15082763
- CAF20 (Caf20p): involved in, IMP (part of filamentous growth) PMID:17041186
- SOV1 (Sov1p): involved in, IEA
- GUF1 (GTPase GUF1): involved in, IMP PMID:18442968; IBA; IEA
- PUF3 (mRNA-binding protein PUF3): involved in, IMP (part of cellular response to glucose starvation) PMID:26051939
- WHI3 (mRNA-binding protein WHI3): involved in, IMP PMID:21149646
- MKT1 (Mkt1p): involved in, IMP PMID:15082763
- HOS2 (histone deacetylase HOS2): acts upstream of or within, IMP PMID:38783136

Genes annotated directly: involved in, IBA (4):
UPF3 SRO9 SLF1 RPL5

Further genes annotated to more specific terms (40):
ATP22 CBP3 CBP6 CBS1 CBS2 CTK1 CTK2 CTK3 DPC29 EDC1 EDC2 EFM2 EFT1 EFT2 GCD11 GCN1 GCN2 GCN20 GCN3 GIS2 HPM1 MBA1 MDM38 MRX10 MSS51
PET111 PET122 PET309 PET494 PET54 PFK2 RKM5 RMT2 RPB4 RPB7 RPS2 RPS9B SFM1 TRL1 TUB4

Identifier: GO:0045727
Synonyms: positive regulation of protein anabolism; positive regulation of protein biosynthesis; positive regulation of protein biosynthetic process; positive regulation of protein formation; positive regulation of protein synthesis; up regulation of protein biosynthetic process
Parent terms: is a regulation of translation; is a positive regulation of gene expression; is a positive regulation of protein metabolic process
Regulates: positively regulates translation
Child terms with annotated genes: positive regulation of translation in response to stress (6); positive regulation of translational elongation (3); positive regulation of translational fidelity (10); positive regulation of translational termination (1); positive regulation of translational initiation (9); positive regulation of mitochondrial translation (15); positive regulation of cytoplasmic translation (3)
